Organism: Homo sapiens
Source: Harmonizome dataset GeneSigDB Published Gene Signatures
Set type: PubMedID
Association: gene-PubMedID associations by PubMedID of publication reporting gene signature
Measurement: association by data aggregation

Genes (16):
- THBS1 (thrombospondin 1)
- ADORA2B (adenosine A2b receptor)
- CEACAM1 (CEA cell adhesion molecule 1)
- DSC2 (desmocollin 2)
- VCAN (versican)
- TLE1 (TLE family member 1, transcriptional corepressor)
- CD180 (CD180 molecule)
- LAMB1 (laminin subunit beta 1)
- GAS1 (growth arrest specific 1)
- FZD7 (frizzled class receptor 7)
- CA12 (carbonic anhydrase 12)
- DST (dystonin)
- CCN2 (cellular communication network factor 2)
- IER3 (immediate early response 3)
- ADGRL3 (adhesion G protein-coupled receptor L3)
- MYB (MYB proto-oncogene, transcription factor)

Set: 16737686-Table2
Study: PMID:16737686
Link: http://genesigdb.org/genesigdb/signaturedetail.jsp?signatureId=16737686-Table2
